RARB (retinoic acid receptor beta)
Homo sapiens, ChEA3 tissue library, breast

Content: genes co-expressed with the factor in samples of this tissue

Co-expressed genes (300):
A3GALT2, AC023908.1, OR10AD1, RP11-97O12.3, MBD3L4, AC018717.2, RP11-679I18.4, RP11-408E5.6, MTND4LP24, RP11-49K24.5, CFAP144P2, RP11-137P24.5, FAM25EP, OR4C1P, RP11-419L9.1, CTC-479C5.6, RP11-3L10.3, OR5AU1, RP11-173E2.1, RP11-405F3.2, ZNF861P, OR7E104P, RPSAP57, KHDC1P1, ATP6V0E1P2,
TAAR6, XTBD1P2, GDF6, MTCO1P35, OR8A2P, IHH, OR10C1, FAM90A11, HNRNPA1P20, HDGFL1, LYZL1, FBLL1, OR6D1P, CEACAMP6, OR5P3, UCN3, HES3, PITX2, PROP1, HNRNPA1P2, XXBAC-B33L19.15, UGT1A2P, RPS3P7, HNRNPA1P35, GSX2,
RP11-710E1.1, PRAMEF8, MLNR, OR7E66P, LONRF2P2, RP11-18B16.1, GSTA10P, MAGEB18, FAM181A, SLC32A1, PNMA6A, RBAK-RBAKDN, BHLHA9, CRTC2, MBD3L3, RP4-631H13.5, PSMC1P4, SLC25A45, OR10R3P, GPX5, RPL5P7, PRSS3P3, RP11-941H19.1, SHISA6, KIF5A,
ADAM20P3, ZNHIT1P1, RP1-292L20.2, OR7E83P, OR4C49P, ZIC3, RP11-107G24.3, RP11-790I12.6, RP11-64K12.1, NUTF2P8, AE000658.25, OR1N2, OR6C1, AC007394.3, LIN9, INO80B, OR2L5, OR8A3P, MRGPRE, TRBV12-3, HNRNPA3P7, CRIPTOP5, CH17-184J24.1, RP11-693J15.3, RP3-465N24.5,
RP11-812D23.1, RP11-22C11.1, OR56A3, RPL12P10, SMPD4P2, GIT2, IQCC, OR6E1P, SPATA31A1, U40455.1, CDK7P1, CACNG7, VDR, SYNDIG1, RP11-5A11.1, RP11-565J7.1, HNRNPA1P4, HNRNPA1P51, HHATL, OR7E41P, RP11-53I6.1, OR5M2P, RP11-851M3.1, NACAP7, TRIM62,
RP11-10G12.2, OR4A1P, IGKV1OR-2, MIA-RAB4B, MTND1P28, RP11-19N8.2, RP11-500M8.6, GNB3, SLC6A13, OR52M1, NXF3, HOXA2, CYP11B1, SPCS2P3, PRAMEF6, OR8B9P, SUMO2P14, RP11-288K12.1, RP11-158I3.1, AC011406.2, KRT8P43, IFNA7, CTD-2224J9.8, CRNN, DUS2,
CTB-88F18.2, PRAMEF22, RBM22P6, GUSBP4, RP11-411B10.8, CTRB1, RPRML, U82695.5, MYH7B, FKBP4P6, TGIF2P1, RP11-163O19.8, MSANTD2P1, MTND2P14, ADORA3, HNRNPLP1, GAPDHP26, SYNDIG1L, AP000361.2, C6orf47, GPR31, AC006483.5, RP11-568J23.1, BNIP3P39, TLR12P,
C8G, TPO, SCN3A, RP11-89K11.1, RPSAP2, TMEM178A, SNX6P1, ZNF750, CACNG2, RP11-388K12.3, USP17L13, RPSAP14, PRAMEF18, RP5-994D16.12, ZNF589, PPP1R14D, SPATA31A3, SPMIP3, SPEG, DNM1P31, AC004159.1, ST8SIA3, RPL9P25, ATP2A3, LRFN2,
RNASE9, GTPBP1, SNAP91, TUBB8P4, TSLIG2, MUS81, HOXA9, THAP12P9, AP000357.4, FAM90A26, TUBBP1, ZXDA, OR7C1, SDR9C7, TRBV7-9, RP11-403I13.4, UROD, FTLP1, EID2B, TMEM222, GPR176, SLC45A4, HLA-H, FAM32BP, PRAMEF5,
PSMD4P1, TEKT2, SNAP23P1, IGKV1OR9-2, GZMH, B3GAT2, SSTR3, ACTR3BP3, NPHS1, SIAH1, GRK5, MTND4P5, STAR, TNRC18P3, GAREM2, PPP1R17, IGKV3D-31, GGTLC2, ARK2C, MESP2, MTND5P15, ZXDB, VN1R96P, DCAF12L2, KERA,
DNM1P30, ZIC4, NUS1P1, GLS2, RP5-837M10.1, NOXRED1, RP11-190C22.1, CTD-2102P23.1, CH507-154B10.3, KRT32, RP11-163O19.11, MYADM, NR0B1, RP11-140L24.3, ARHGEF33, ATXN7L3, RASGEF1B, TUBBP9, AKR1C6P, C1QTNF2, SMIM43, TRBV26OR9-2, PHEX, AC098826.4, RP11-22N12.2,
CH17-13I23.3, GALNT8, RPL13AP23, KLHL10, ACTR3BP4, RP11-536P16.5, OR4K3, FGF17, PRAMEF27, RPL23AP76, NHERF4, RP1-47A17.1, USP24P1, RP11-69H7.2, SPAG11B, HIGD1B, TUBB2A, PPIAP3, GUSBP12, UBOX5, PPIAP33, RP11-75A9.3, BNIP3P35, SCGB2B2, ARFGAP3
